Organism: Sus scrofa
Source: Gene Ontology annotations
Aspect: biological process
Evidence codes: IBA biological aspect of ancestor; IEA electronic annotation; IMP mutant phenotype

Genes annotated directly (2):
- SLC17A9 (solute carrier family 17 member 9): involved in, IBA
- TRPV4 (transient receptor potential cation channel subfamily V member 4): involved in, IMP (occurs in lens of camera-type eye) PMID:22492652

Genes annotated directly: involved in, IEA (8):
SLC35B1, SLC25A41, SLC25A42, ABCC6, CALHM1, CALHM3, PANX1, SLC25A17

Further genes annotated to more specific terms (11):
- CALHM6 (calcium homeostasis modulator family member 6)
- SLC25A24 (solute carrier family 25 member 24)
- SLC25A31 (solute carrier family 25 member 31)
- SLC25A4 (solute carrier family 25 member 4)
- CALHM2 (calcium homeostasis modulator family member 2)
- SLC25A6 (solute carrier family 25 member 6)
- CALHM4 (calcium homeostasis modulator family member 4)
- ANKH
- SLC25A5 (solute carrier family 25 member 5)
- SLC25A23 (solute carrier family 25 member 23)
- CALHM5 (calcium homeostasis modulator family member 5)

GO term: ATP transport
The directed movement of ATP, adenosine triphosphate, into, out of or within a cell, or between cells, by means of some agent such as a transporter or pore.
Identifier: GO:0015867
Parent terms: is a purine ribonucleotide transport; is a adenine nucleotide transport
Child terms with annotated genes: ATP export (9); mitochondrial ATP transmembrane transport (7)
